# Seasonal Affective Disorder

Organism: Homo sapiens
Source: Enrichr library PhenGenI Association 2021
Set type: genes mapped to variants associated with a trait
Resource: https://www.ncbi.nlm.nih.gov/gap/phegeni

Genes (11):
- ADAM7 (ADAM metallopeptidase domain 7)
- GCOM1 (GCOM1, MYZAP-POLR2M combined locus)
- GPR26 (G protein-coupled receptor 26)
- LINC00494 (long independently transcribed non-coding RNA 494)
- MYO16 (myosin XVI)
- NEFM (neurofilament medium chain)
- POLR2M (RNA polymerase II subunit M)
- RNA5SP486 (RNA, 5S ribosomal pseudogene 486)
- RPS26P39 (ribosomal protein S26 pseudogene 39)
- SDC1 (syndecan 1)
- TJP2 (tight junction protein 2)
